# indoleamine 2,3-dioxygenase activity

Organism: Sus scrofa
Source: Gene Ontology annotations
Aspect: molecular function
Evidence codes: IBA biological aspect of ancestor; IEA electronic annotation

Catalysis of the reaction: D-tryptophan + O2 = N-formyl-D-kynurenine.

Genes annotated directly (2):
- IDO2 (indoleamine 2,3-dioxygenase 2): enables, IBA; IEA
- IDO1 (indoleamine 2,3-dioxygenase 1): enables, IBA; IEA

Identifier: GO:0033754
Parent terms: is a oxidoreductase activity, acting on single donors with incorporation of molecular oxygen, incorporation of two atoms of oxygen
